Organism: Caenorhabditis elegans
Source: Alliance of Genome Resources disease annotations
Evidence codes: IEA electronic annotation

Associated genes (1):
- cho-1 (High-affinity choline transporter 1): implicated via orthology, IEA based on SLC5A7 (Hsa)

Disease: autosomal dominant distal hereditary motor neuronopathy 7
An autosomal dominant distal hereditary motor neuronopathy that is characterized by slowly progressive distal atrophy and weakness affecting first the upper limbs and later the lower limbs and vocal cord paresis and that has material basis in heterozygous mutation in the SLC5A7 gene on 2q12.3.
Identifier: DOID:0111199
Synonyms: dHMN7; DHMN7A; DHMNVP; DHMNVPy; distal hereditary motor neuronopathy, Harding type VIIA; distal hereditary motor neuronopathy type 7
Parent terms: is a autosomal dominant distal hereditary motor neuronopathy; is a motor peripheral neuropathy; is a Vocal Cord Paralysis
